Organism: Mus musculus
Source: Rat Genome Database disease ontology annotations
Evidence codes: IAGP association of genotype and phenotype; ISO sequence orthology

Genes annotated directly (1):
- Setx (senataxin): IAGP from MouseDO; ISO from CTD; ISO from OMIM; 1 more

Disease: amyotrophic lateral sclerosis type 4
An amyotrophic lateral sclerosis with juvenile onset that has material basis in mutation in the SETX gene on chromosome 9.
Identifier: DOID:0060196
Synonyms: ALS 4; ALS4; amyotrophic lateral sclerosis 4; dHMN with upper motor neuron signs; distal hereditary motor neuronopathy with pyramidal features; distal hereditary motor neuropathy with pyramidal features
Parent terms: is a Juvenile Amyotrophic Lateral Sclerosis
